Gene list: Membranoproliferative Glomerulonephritis
Species: Homo sapiens
Database: Harmonizome dataset DisGeNET Gene-Disease Associations
Link: https://www.disgenet.org/browser/0/1/0/C1720821
Set type: disease
Association: gene-disease associations curated from genetic association studies
Measurement: genetic association by data aggregation from genome-wide association and other genetic association studies

Genes (11):
- CFHR5 (complement factor H related 5)
- CFHR1 (complement factor H related 1)
- DGKE (diacylglycerol kinase epsilon)
- C3 (complement C3)
- ALB (albumin)
- CFH (complement factor H)
- KRT5 (keratin 5)
- C1QA (complement C1q A chain)
- TSLP (thymic stromal lymphopoietin)
- PON1 (paraoxonase 1)
- CD46 (CD46 molecule)
